GO term: negative regulation of chemotaxis
Species: Dictyostelium discoideum
Database: Gene Ontology annotations
Description: Any process that stops, prevents, or reduces the frequency, rate or extent of the directed movement of a motile cell or organism in response to a specific chemical concentration gradient.
Identifier: GO:0050922
Synonyms: down regulation of chemotaxis; down-regulation of chemotaxis; downregulation of chemotaxis
Parent terms: is a negative regulation of response to external stimulus; is a negative regulation of locomotion; is a regulation of chemotaxis
Regulates: negatively regulates chemotaxis
Child terms with annotated genes: negative regulation of positive chemotaxis (3)
Aspect: biological process
Evidence codes: IMP mutant phenotype

Genes annotated directly (2):
- plc (phosphoinositide-specific phospholipase C): acts upstream of or within, IMP PMID:17517960
- vasP (vasodilator-stimulated phosphoprotein): acts upstream of or within, IMP PMID:12388544

Further genes annotated to more specific terms (3):
gpaI, rapB, rckA
